LINC02362
Homo sapiens, Enrichr library lncHUB lncRNA Co-Expression

Set type: genes whose expression correlates most with the named gene across public RNA-seq samples
Resource: https://amp.pharm.mssm.edu/lnchub/

Genes (100):
- CPB2 (carboxypeptidase B2)
- SERPINA4 (serpin family A member 4)
- SERPINA11 (serpin family A member 11)
- SLC22A1 (solute carrier family 22 member 1)
- TLCD4 (TLC domain containing 4)
- DAO (D-amino acid oxidase)
- HSD17B6 (hydroxysteroid 17-beta dehydrogenase 6)
- CYP2C8 (cytochrome P450 family 2 subfamily C member 8)
- CYP4F2 (cytochrome P450 family 4 subfamily F member 2)
- ABCG5 (ATP binding cassette subfamily G member 5)
- A1BG (alpha-1-B glycoprotein)
- PLGLB2 (plasminogen like B2)
- FETUB (fetuin B)
- GYS2 (glycogen synthase 2)
- APOC3 (apolipoprotein C3)
- APOA5 (apolipoprotein A5)
- F7 (coagulation factor VII)
- CYP2C9 (cytochrome P450 family 2 subfamily C member 9)
- F11 (coagulation factor XI)
- AKR1D1 (aldo-keto reductase family 1 member D1)
- PROC (protein C, inactivator of coagulation factors Va and VIIIa)
- ITIH1 (inter-alpha-trypsin inhibitor heavy chain 1)
- C8A (complement C8 alpha chain)
- F12 (coagulation factor XII)
- GCKR (glucokinase regulator)
- HP (haptoglobin)
- CYP4A22 (cytochrome P450 family 4 subfamily A member 22)
- KLKB1 (kallikrein B1)
- IL27 (interleukin 27)
- MASP2 (MBL associated serine protease 2)
- PIPOX (pipecolic acid and sarcosine oxidase)
- C8B (complement C8 beta chain)
- LPA (lipoprotein(a))
- INHBC (inhibin subunit beta C)
- F13B (coagulation factor XIII B chain)
- ADH4 (alcohol dehydrogenase 4 (class II), pi polypeptide)
- SLC22A25 (solute carrier family 22 member 25)
- APOF (apolipoprotein F)
- RDH16 (retinol dehydrogenase 16)
- ASPDH (aspartate dehydrogenase domain containing)
- PFKFB1 (6-phosphofructo-2-kinase/fructose-2,6-biphosphatase 1)
- SLC27A5 (solute carrier family 27 member 5)
- CYP2B6 (cytochrome P450 family 2 subfamily B member 6)
- F9 (coagulation factor IX)
- SLC25A20 (solute carrier family 25 member 20)
- SLC38A4 (solute carrier family 38 member 4)
- PROZ (protein Z, vitamin K dependent plasma glycoprotein)
- NR1I3 (nuclear receptor subfamily 1 group I member 3)
- FTCD (formimidoyltransferase cyclodeaminase)
- SPRYD4 (SPRY domain containing 4)
- RBP4 (retinol binding protein 4)
- PLG (plasminogen)
- HAO1 (hydroxyacid oxidase 1)
- ABCG8 (ATP binding cassette subfamily G member 8)
- ADH1A (alcohol dehydrogenase 1A (class I), alpha polypeptide)
- PON3 (paraoxonase 3)
- UROC1 (urocanate hydratase 1)
- PXMP2 (peroxisomal membrane protein 2)
- HSD17B13 (hydroxysteroid 17-beta dehydrogenase 13)
- PCK2 (phosphoenolpyruvate carboxykinase 2, mitochondrial)
- TFR2 (transferrin receptor 2)
- ARID3C (AT-rich interaction domain 3C)
- AGXT (alanine--glyoxylate aminotransferase)
- CA5A (carbonic anhydrase 5A)
- SAA4 (serum amyloid A4, constitutive)
- UPB1 (beta-ureidopropionase 1)
- MST1 (macrophage stimulating 1)
- ARG1 (arginase 1)
- GPT (glutamic--pyruvic transaminase)
- HAAO (3-hydroxyanthranilate 3,4-dioxygenase)
- APOC4 (apolipoprotein C4)
- SLC2A2 (solute carrier family 2 member 2)
- HPR (haptoglobin-related protein)
- CYP8B1 (cytochrome P450 family 8 subfamily B member 1)
- F2 (coagulation factor II, thrombin)
- PON1 (paraoxonase 1)
- SARDH (sarcosine dehydrogenase)
- ADH6 (alcohol dehydrogenase 6 (class V))
- FUOM (fucose mutarotase)
- CPN2 (carboxypeptidase N subunit 2)
- UGT2B10 (UDP glucuronosyltransferase family 2 member B10)
- CFHR2 (complement factor H related 2)
- MAT1A (methionine adenosyltransferase 1A)
- HPX (hemopexin)
- CIDEB (cell death inducing DFFA like effector b)
- MBL2 (mannose binding lectin 2)
- AMDHD1 (amidohydrolase domain containing 1)
- C6 (complement C6)
- GBP7 (guanylate binding protein 7)
- ACOT12 (acyl-CoA thioesterase 12)
- PLGLB1 (plasminogen like B1)
- TTC36 (tetratricopeptide repeat domain 36)
- AFM (afamin)
- GLS2 (glutaminase 2)
- ANG (angiogenin)
- ITIH4 (inter-alpha-trypsin inhibitor heavy chain 4)
- GLYCTK (glycerate kinase)
- SERPINA10 (serpin family A member 10)
- OTC (ornithine transcarbamylase)
- SLC10A1 (solute carrier family 10 member 1)
